# high myopia-sensorineural deafness syndrome

Organism: Homo sapiens
Source: Rat Genome Database disease ontology annotations
Evidence codes: IAGP association of genotype and phenotype; ISS sequence or structural similarity

A syndrome characterized by severe myopia and moderate to profound, bilateral, progressive sensorineural hearing loss that has material basis in homozygous or compound heterozygous mutation in the SLITRK6 gene on chromosome 13q31.1.

Genes annotated directly (1):
- SLITRK6 (SLIT and NTRK like family member 6): IAGP from ClinVar; IAGP from OMIM; IAGP from ClinVar PMID:23543054; 4 more

Identifier: DOID:0111628
Synonyms: deafness and myopia; deafness and myopia syndrome; DFNMYP
Parent terms: is a autosomal recessive disease; is a sensorineural hearing loss; is a syndrome; is a High Myopia; is a Deafness
